adult onset
Homo sapiens, Harmonizome dataset HPO Gene-Disease Associations

Onset of disease manifestations in adulthood, defined here as at the age of 16 years or later. (Human Phenotype Ontology, HP_0003581)

Link: http://compbio.charite.de/hpoweb/showterm?id=HP:0003581
Set type: phenotype
Association: gene-phenotype associations by mapping disease genes to disease phenotypes
Measurement: association by data aggregation

Genes (104):
CAV3 GBE1 SDHC PRNP GSN ARHGEF10 CRYAB TGM6 MYOT RNF170 MED25 ANO5 TNPO3 CTSF TFG AKT2 SLC20A2 ANKH TNNI3 CP LMNB1 APTX LDB3 NOTCH3 PSEN2
TTBK2 NF2 FMR1 TTN CSF1R HNF1B ITPR1 GNAS FBXO7 POLG TTR GCK DCTN1 PDGFB FLNC ABCC8 HMGA1 PNPLA2 MATR3 GNE STIM1 GBA1 MAPT MN1 CLN6
DYSF PYGM SDHB HNRNPDL AAGAB C9orf72 PABPN1 ACTG1 CYLD SDHAF2 SPG7 EEF2 PSEN1 SLC25A4 PARK7 SMN1 UBQLN2 WASHC5 ATP1A3 ATL1 TNFRSF13C F5 TMEM43 HJV POLG2
TREX1 SDHD SCN10A DNAJB6 CHMP2B DNAJC5 BEAN1 SNCA COCH APOE ENO3 ATXN1 VSX1 HNF4A PTEN MUC1 NOL3 SPG11 TSC1 DMD FHL1 NAGA AR OSMR TAF1
PAX4 TWNK HSPB1 PRKN
